Organism: Homo sapiens
Source: MSigDB 2026.2.Hs, Human Phenotype Ontology

Members (16):
RFXAP, LCK, RAG1, SDHD, RFXANK, RAG2, IKZF2, CD247, CD3D, ATRX, CIITA, CD3E, IRF4, DCLRE1C, MYO5B, RFX5

Set: HP_PROTRACTED_DIARRHEA
Protracted diarrhea
Exact source: HP:0004385
